Organism: Homo sapiens
Source: Alliance of Genome Resources disease annotations
Evidence codes: IAGP association of genotype and phenotype; IEA electronic annotation

Associated genes (3):
- HNRNPA1 (heterogeneous nuclear ribonucleoprotein A1): implicated, IAGP
- MSI1 (musashi RNA binding protein 1): implicated via orthology, IEA based on HRP1 (Sce)
- MSI2 (musashi RNA binding protein 2): implicated via orthology, IEA based on HRP1 (Sce)

Disease: inclusion body myopathy with early-onset Paget disease of bone with or without frontotemporal dementia 3
An inclusion body myopathy with Paget disease of bone and frontotemporal dementia that has material basis in heterozygous mutation in the HNRNPA1 gene on chromosome 12q13.13.
Identifier: DOID:0111386
Synonyms: IBMPFD3; inclusion body myopathy with early-onset Paget disease with or without frontotemporal dementia 3; MSP3; multisystem proteinopathy 3
Parent terms: is a autosomal dominant disease; is a inclusion body myopathy with Paget disease of bone and frontotemporal dementia
